Organism: Homo sapiens
Source: Harmonizome dataset HMDB Metabolites of Enzymes
Set type: metabolite
Association: protein-metabolite associations by manual literature curation
Measurement: association by literature curation

Genes (39):
CD1B, CD1D, CD1A, PIGC, PIGZ, PIGL, GBA2, PIGB, NPC2, PIGP, GPAA1, PIGT, PIGH, PIGV, PIGN, GLTPD2, PLEKHA8, PIGY, B3GNT5, PIGA, B3GALT5, GBGT1, PIGQ, PIGS, PIGU,
LBP, PIGO, PIGG, PIGM, CD1E, PIGF, GM2A, PIGK, PIGX, CPTP, GLTP, CD1C, PIGW, PLEKHA8P1

Set: Ganglioside GQ1c (d18:1/12:0)
Link: http://www.hmdb.ca/metabolites/HMDB11947
